# positive regulation of cell morphogenesis involved in differentiation (GO:0010770)

Organism: Drosophila melanogaster
Source: FlyEnrichr library GO Biological Process 2018
Set type: genes annotated to a Gene Ontology biological process

Genes (14):
nudE, dar1, GM130, nudC, Sec23, spas, G9a, lva, Fhos, PlexB, Rab1, Sar1, kat-60L1, PlexA
